cholesterol 7-alpha-monooxygenase activity
Canis lupus familiaris, Gene Ontology annotations

Catalysis of the reaction: cholesterol + O2 + reduced [NADPH--hemoprotein reductase] = 7alpha-hydroxycholesterol + H+ + H2O + oxidized [NADPH--hemoprotein reductase].

Identifier: GO:0008123
Synonyms: cholesterol 7-alpha-hydroxylase activity
Parent terms: is a steroid 7-alpha-hydroxylase activity; is a oxidoreductase activity, acting on paired donors, with incorporation or reduction of molecular oxygen, reduced flavin or flavoprotein as one donor, and incorporation of one atom of oxygen
Aspect: molecular function
Evidence codes: IEA electronic annotation

Genes annotated directly (1):
- CYP7A1 (cytochrome P450 family 7 subfamily A member 1): enables, IEA
